Irritable Bowel Syndrome
Homo sapiens, Enrichr library PheWeb 2019

Set type: genes mapped to variants associated with a trait
Resource: http://pheweb.sph.umich.edu/

Genes (34):
- HS1BP3 (HCLS1 binding protein 3)
- TP53I11 (tumor protein p53 inducible protein 11)
- CBLB (Cbl proto-oncogene B)
- GRM6 (glutamate metabotropic receptor 6)
- NKAIN2 (sodium/potassium transporting ATPase interacting 2)
- KIAA0586 (KIAA0586)
- PCGF5 (polycomb group ring finger 5)
- SLC4A4 (solute carrier family 4 member 4)
- NDN (necdin, MAGE family member)
- OFCC1 (orofacial cleft 1 candidate 1 (pseudogene))
- UNC80 (unc-80 subunit of NALCN channel complex)
- AMBN (ameloblastin)
- MARCHF1 (membrane associated ring-CH-type finger 1)
- ANKRD1 (ankyrin repeat domain 1)
- PPM1L (protein phosphatase, Mg2+/Mn2+ dependent 1L)
- LINC00923 (long independently transcribed non-coding RNA 923)
- DACT1 (dishevelled binding antagonist of beta catenin 1)
- EEA1 (early endosome antigen 1)
- TIAM1 (TIAM Rac1 associated GEF 1)
- CCDC179 (coiled-coil domain containing 179)
- ACVR2A (activin A receptor type 2A)
- KIAA0825 (KIAA0825)
- PREP (prolyl endopeptidase)
- ADAMTS2 (ADAM metallopeptidase with thrombospondin type 1 motif 2)
- SIX3 (SIX homeobox 3)
- PTPRD (protein tyrosine phosphatase receptor type D)
- ZNF354C (zinc finger protein 354C)
- HLA-B (major histocompatibility complex, class I, B)
- RBFOX1 (RNA binding fox-1 homolog 1)
- ZNF879 (zinc finger protein 879)
- CAMTA1 (calmodulin binding transcription activator 1)
- PCDH7 (protocadherin 7)
- KRT4 (keratin 4)
- FGF13 (fibroblast growth factor 13)
